Organism: Rattus norvegicus
Source: Rat Genome Database disease ontology annotations
Evidence codes: ISO sequence orthology

Genes annotated directly (1):
- Mrps2 (mitochondrial ribosomal protein S2): ISO from OMIM; ISO from ClinVar PMID:25741868

Disease: combined oxidative phosphorylation deficiency 36
A combined oxidative phosphorylation deficiency that has material basis in homozygous or compound heterozygous mutation in the MRPS2 gene on chromosome 9q34.3.
Identifier: DOID:0111482
Synonyms: COXPD36; MRPS2-RELATED CONDITION
Parent terms: is a autosomal recessive disease; is a combined oxidative phosphorylation deficiency
